Organism: Homo sapiens
Source: Harmonizome dataset GeneRIF Biological Term Annotations
Set type: biological term
Association: gene-biological term associations from literature-supported statements describing functions of genes
Measurement: association by literature curation

Genes (1814):
A2M, A4GALT, AADAC, AANAT, ABCA1, ABCA4, ABCB1, ABCB11, ABCB4, ABCC1, ABCC6, ABCC9, ABCD3, ABCE1, ABCG2, ABCG8, ABHD14A, ABL1, ABO, ACACA, ACAN, ACAT1, ACE, ACHE, ACO2,
ACOT11, ACOT12, ACP3, ACSL3, ACVR1, ACVR2B, ADAM10, ADAM17, ADAM18, ADAM22, ADAM28, ADAM33, ADAMTS1, ADAMTS13, ADAMTS4, ADAMTS5, ADAP1, ADAR, ADGRV1, ADIPOQ, ADIPOR1, ADORA2A, ADRA2A, ADRB1, ADRB2,
AFF4, AGA, AGAP2, AGER, AGL, AGO1, AGO2, AGT, AGTR2, AGXT, AHNAK, AICDA, AIMP1, AIP, AIRE, AKR1D1, AKT1, AKT3, ALAS2, ALDH1L2, ALG1, ALG6, ALK, ALOX15, ALOX5,
ALPP, AMACR, AMFR, AMH, AMPD3, ANG, ANGPTL4, ANK1, ANKS6, ANO7, ANP32B, ANXA11, ANXA2, ANXA5, ANXA6, ANXA7, AP3B2, APBA1, APBB1IP, APC, APEX1, APLNR, APLP2, APOA1, APOA2,
APOA4, APOA5, APOBEC3A, APOBEC3B, APOBEC3G, APOBEC3H, APOE, APOL1, APP, APTR, AQP1, AQP11, AQP12A, AQP2, AQP3, AQP4, AR, ARF1, ARF6, ARG2, ARHGAP19, ARHGAP35, ARHGEF11, ARID1A, ARID4A,
ARK2N, ARNT, ARRB1, ARX, AS3MT, ASAH2, ASGR1, ASL, ASNS, ASPA, ASPM, ASRGL1, ASXL1, ATF2, ATF3, ATF4, ATF5, ATG7, ATL1, ATM, ATOX1, ATP13A2, ATP1A1, ATP1A2, ATP2A3,
ATP5F1B, ATP7B, ATP8B1, ATR, AURKA, AURKB, AVP, AXL, B3GAT3, BACE1, BACE2, BAG1, BAG3, BAK1, BANK1, BBS1, BBS10, BBS12, BBS2, BCAS3, BCKDK, BCL2L1, BCL2L11, BCL2L13, BCL6,
BCOR, BCR, BDNF, BEST1, BIK, BIRC5, BMP1, BMP4, BMPR2, BNC2, BOLL, BPI, BPIFB2, BPIFB6, BPIFC, BRAF, BRAT1, BRCA1, BRCA2, BRMS1, BRS3, BSCL2, BST2, BTK, BUB1,
BUB1B, C19orf12, C1GALT1C1, C3, C5AR1, C8A, C8G, CA4, CA9, CACNA1A, CACNA1F, CACNA1S, CACNA2D3, CALM1, CALR, CAMKK2, CAPG, CAPN1, CAPN3, CASP1, CASP2, CASP6, CASP8AP2, CASR, CATSPER1,
CATSPER3, CATSPER4, CAV1, CAV3, CBFA2T2, CBFA2T3, CCDC80, CCKBR, CCL19, CCL2, CCL21, CCL3, CCL5, CCM2, CCN1, CCN2, CCNA2, CCNB1, CCNT1, CCR2, CCR5, CCS, CD109, CD200R1, CD226,
CD2AP, CD3D, CD3E, CD4, CD40, CD44, CD79A, CD81, CD9, CDC42BPB, CDC73, CDH1, CDH13, CDH17, CDH2, CDK11B, CDK3, CDK8, CDKAL1, CDKL5, CDKN1A, CDKN1B, CDKN1C, CDKN2A, CDKN2A-AS1,
CDKN2B, CDSN, CEBPA, CEBPB, CELF1, CEMIP, CETN2, CETP, CFC1, CFH, CFHR5, CFL1, CFTR, CGGBP1, CHAT, CHD6, CHD7, CHEK1, CHEK2, CHM, CHRM1, CHRM2, CHRM3, CHRNA1, CHRNA3,
CHRNA5, CHRNA6, CHRNA9, CHRNB1, CHRNB2, CHRNB3, CHRNB4, CHRND, CIMAP1A, CIP2A, CITED2, CIZ1, CLCN2, CLDN4, CLDN5, CLPTM1L, CLSPN, CLU, CMKLR2-AS, COL11A1, COL11A2, COL17A1, COL18A1, COL1A1, COL1A2,
COL27A1, COL2A1, COL3A1, COL4A1, COL4A2, COL4A5, COL5A1, COL5A2, COL6A2, COL9A1, COMMD1, CORIN, COX7A1, CPAP, CPEB3, CPOX, CPS1, CPSF6, CPT1A, CRADD, CRB1, CRB2, CREB1, CREBBP, CROT,
CRTC1, CRYAA, CRYAB, CRYBA1, CRYBB1, CRYBB2, CRYBG1, CSF1, CSF1R, CSK, CSMD1, CSMD2, CSMD3, CSNK1E, CSNK2B, CST3, CST9L, CTCF, CTLA4, CTNS, CTSD, CTSK, CTSS, CX3CR1, CXCL1,
CXCL8, CXCR1, CXCR4, CXCR5, CYB561, CYBA, CYBB, CYGB, CYLD, CYP17A1, CYP19A1, CYP1A1, CYP1A2, CYP21A2, CYP24A1, CYP2A13, CYP2A6, CYP2C18, CYP2C19, CYP2C8, CYP2C9, CYP2D6, CYP2E1, CYP2F1, CYP3A4,
CYP4V2, CYP7B1, CYSLTR2, CYYR1, DAB2IP, DAG1, DCAF17, DCN, DCTN1, DCX, DDB2, DDR1, DDR2, DDX18, DDX3X, DDX3Y, DECR1, DEFB104A, DEK, DELEC1, DENND1A, DHDDS, DHFR, DHRS2, DICER1,
DISC1, DKK3, DLAT, DLC1, DLG1, DLX2, DMBT1, DMC1, DMD, DNAJA1, DNASE1, DNM1, DNM1L, DNMT1, DNMT3A, DNMT3B, DOCK9, DPP10, DPP4, DPYD, DPYS, DPYSL2, DR1, DRD1, DRD2,
DRD4, DROSHA, DSG1, DSPP, DSTN, DTNBP1, DUOX1, DUOX2, DUSP13B, DUSP18, DUX4L1, DVL1, DVL2, DYNLL1, DYSF, E2F1, EDA, EDAR, EDC3, EDEM1, EDNRB, EEF1A1, EGFR, EGR1, EGR2,
EIF2AK3, EIF4A3, EIF4E, EIF4EBP1, EIF4EBP2, EIF4ENIF1, EIF4G1, ELAVL1, ELN, ELOVL4, ENG, ENO1, ENOX1, ENPP7, ENTPD3, EP300, EPAS1, EPB41, EPB41L3, EPHX1, EPO, EPOR, EPYC, ERAP1, ERBB2,
ERBB4, ERBIN, ERCC1, ERG, ERGIC2, ERVW-1, ESR1, ESR2, ESRRB, ESRRG, ETFDH, ETS1, EVC, EWSR1, EXT1, EXT2, EYS, EZR, F10, F2, F2R, F2RL3, F3, F5, F7,
F8, F9, FANCA, FANCG, FASLG, FBN1, FBN2, FBXW7, FCER1A, FCGR2B, FCGR3B, FECH, FEN1, FER1L4, FERMT2, FGA, FGB, FGF1, FGF2, FGF23, FGFBP1, FGFR1, FGFR2, FGFR3, FGG,
FGL2, FH, FHIT, FHL1, FHOD1, FKBP1A, FKBP4, FKBP5, FLCN, FLT1, FLT3, FLT3LG, FLVCR1, FLVCR2, FMOD, FMR1, FNDC3A, FOLH1, FOSL1, FOXA1, FOXC1, FOXF1, FOXF2, FOXG1, FOXL2,
FOXO1, FOXO3, FOXO3B, FOXP1, FOXP2, FOXR2, FRA1H, FRK, FSCN2, FSHB, FST, FTH1, FTL, FTMT, FUBP1, FURIN, FUS, FUT1, FUT2, FUT2BP, FUT3, FUT7, FXN, FYN, FZD6,
G6PC2, G6PC3, G6PD, GAA, GABBR1, GADD45A, GALNT1, GALNT10, GALNT3, GAMT, GAS1, GAS5, GATA1, GATA3, GATA4, GATA5, GATA6, GBA1, GBX2, GC, GCH1, GCK, GDAP1, GDNF, GEMIN4,
GGA1, GGCT, GGCX, GGTA1P, GH1, GHR, GHRHR, GIPR, GJA1, GJB1, GJB2, GJB3, GJB6, GLA, GLI2, GLRA1, GLS, GLS2, GLTP, GLUD1, GLUD2, GNAQ, GNLY, GNPDA1, GNPTG,
GNRH1, GNRH2, GNRHR, GOLGA4, GON4L, GP1BA, GP1BB, GP6, GPR50, GPX1, GRIA1, GRIA2, GRIA3, GRIK1, GRIN1, GRK5, GRK7, GRM3, GRM4, GRM7, GRN, GSK3B, GSTK1, GSTM2, GSTP1,
GSTZ1, GTF2B, GTF2H4, GUCY1B1, GUCY2D, GYS1, GZMB, H1-10, H19, H2AX, H2AZ1, H2BC21, HADH, HAND1, HARS1, HAS2, HAX1, HBA1, HBA2, HBB, HBE1, HCAR2, HCCAT5, HCFC1, HDAC1,
HDAC2, HDLBP, HEBP2, HEPH, HERC2, HEY1, HEY2, HFE, HGS, HHEX, HIC1, HIF1A, HIP1, HK1, HLA-A, HLA-B, HLA-C, HLA-DPA1, HLA-DPB1, HLA-DRB1, HLA-DRB4, HLA-E, HLA-F, HLA-G, HLX,
HM13, HMGA2, HMGB1, HMGB2, HMGCL, HMGCR, HMOX1, HMX3, HNF1A, HNF4A, HNRNPA1, HNRNPD, HNRNPH1, HNRNPK, HNRNPL, HOXA10, HOXA13, HOXA9, HOXC5, HP, HPBP, HPRT1, HR, HRAS, HSD11B2,
HSD17B10, HSF1, HSPA1A, HSPA1B, HSPA5, HSPB7, HSPD1, HTR2A, HTR3A, HTR3B, HTR4, HTR5A, HTRA2, HTT, HYAL4, IAPP, IBSP, ICAM1, IDH1, IDH3B, IER3, IFNAR1, IFNG, IFNGR1, IFNL1,
IFNL2, IFNL3, IFRD1, IFT57, IFT80, IGF1, IGF1R, IGF2, IGF2BP1, IGFALS, IGFBP1, IGFBP2, IGFBP3, IGFBP5, IGFBP6, IGFBP7, IGHA1, IGHE, IGK, IGLC2, IGLC3, IGLV@, IHH, IKZF1, IL10,
IL12B, IL13, IL15, IL16, IL17A, IL19, IL1A, IL1B, IL2, IL23R, IL2RA, IL33, IL3RA, IL4, IL4I1, IL4R, IL6, ILF2, IMPDH1, IMPDH2, ING3, INHBA, INHBE, INO80C, INPP5B,
INS, INSIG2, IPPK, IQGAP1, IREB2, IRF1, IRF4, IRF6, IRS1, IRS2, ISG15, ISL1, ITCH, ITGA11, ITGA2, ITGA2B, ITGA3, ITGA4, ITGA5, ITGA8, ITGA9, ITGB1, ITGB3, ITGB7, ITK,
ITLN1, ITSN2, JAG1, JAK2, JAK3, JAZF1, JUN, KCNA3, KCNA5, KCNH2, KCNJ13, KCNJ18, KCNJ8, KCNK3, KCNK4, KCNQ1, KCNQ1OT1, KCNQ2, KCNQ3, KCNQ4, KDM4A, KDM5B, KDR, KEAP1, KEL,
KERA, KHSRP, KIF1B, KIF21A, KIF23, KIR2DL1, KIR2DL2, KIR2DL4, KIR2DL5A, KIR2DS1, KIR3DL1, KIR3DL3, KISS1, KIT, KLF1, KLF10, KLF4, KLF5, KLK1, KLK8, KLRC1, KLRD1, KMT2A, KMT2C, KMT5A,
KNL1, KPNA2, KPNB1, KRAS, KRT1, KRT12, KRT17, KRT19, KRT24, KRT3, KRT8, LAMC1, LBR, LCAT, LCK, LCN1, LCN2, LCT, LDB1, LDLR, LDLRAP1, LEF1, LEPQTL1, LEPR, LGALS13,
LGALS14, LGALS3, LGI1, LGI2, LGI4, LHB, LHX3, LIG4, LINGO1, LIPC, LIPH, LITAF, LMAN2L, LMBR1, LMNA, LMNB1, LMNB2, LNX1, LOC344967, LOX, LOXL1, LOXL2, LPA, LPAR2, LPIN1,
LPIN3, LPL, LPP, LRP5, LRP6, LRPPRC, LRRK2, LTB4R, LTB4R2, LTBP2, LTF, LUM, LZTS1, MACC1, MACROH2A1, MANF, MAOA, MAOB, MAP1LC3A, MAP1S, MAP2K6, MAP3K5, MAP3K8, MAPK1, MAPK3,
MAPK8, MAPRE1, MAPRE3, MAPT, MARK3, MARS2, MARVELD2, MAST2, MAVS, MBL2, MC1R, MC4R, MCL1, MCM4, MCPH1, MCRS1, MDC1, MDM2, MECP2, MED1, MED14, MED22, MED25, MEN1, MEP1B,
MEST, MET, MFN2, MFRP, MGARP, MGMT, MICA, MICB, MIP, MIR122, MIR145, MIR146A, MIR148A, MIR182, MIR183, MIR184, MIR18A, MIR196A2, MIR27A, MIR30A, MIR31, MIR34C, MIR375, MIR492, MIR759,
MIR96, MIRLET7F1, MIRLET7F2, MIRLET7I, MITF, MKKS, MKX, MLH1, MLH3, MLKL, MMP1, MMP13, MMP2, MMP3, MMP7, MMP9, MMUT, MN1, MOG, MOGS, MOXD1, MRC1, MRE11, MRO, MSH2,
MSH6, MSN, MSR1, MST1R, MSX1, MT-ND4, MT-TM, MT-TQ, MTA1, MTERF1, MTFR1, MTHFR, MTM1, MTSS2, MUC1, MUC17, MUC5AC, MUTYH, MVP, MYB, MYBPC2, MYBPC3, MYC, MYCBPAP, MYCN,
MYH11, MYH9, MYLK2, MYO6, MYO7A, MYOC, MYOCD, MYP2, NAA11, NANOG, NAT1, NAT2, NBN, NBR1, NCALD, NDRG1, NDUFV2, NECTIN1, NECTIN2, NECTIN4, NEDD4, NEFL, NEK8, NEK9, NELFA,
NELFB, NENF, NET1, NEU4, NF1, NFAT5, NFATC1, NFATC2, NFE2L2, NFIX, NFKB1, NFKBIA, NFKBIZ, NFYA, NFYB, NGB, NGF, NGFR, NHEJ1, NHERF1, NHERF2, NIPBL, NKX2-5, NKX3-1, NKX6-1,
NLGN4Y, NLRC5, NLRP1, NLRP3, NLRX1, NME1, NME4, NOD2, NOM1, NONO, NOS1, NOS1AP, NOS2, NOS3, NOTCH1, NOTCH2, NOTCH3, NOX1, NPAT, NPC1, NPC1L1, NPC2, NPHP4, NPHS1, NPHS2,
NPPA, NPPC, NPR2, NPTXR, NPY, NPY5R, NR0B1, NR0B2, NR1H3, NR1H4, NR1I2, NR2E1, NR2E3, NR2F2, NR3C1, NR4A2, NR5A1, NR5A2, NRF1, NRG1, NRGN, NRIP1, NRL, NRXN1, NSD1,
NT5E, NTNG1, NTRK2, NTRK3, NTS, NUAK1, NUCLEOLIN, NUDT21, NUMBL, NUP160, NUP58, NUP98, NYX, OAS1, OCA2, OCLN, OFD1, OLFML3, OLR1, ONECUT1, OPA1, OPRM1, OPTN, OR7D4, ORAI1,
ORM1, ORM2, OXCT1, OXTR, P2RY12, P3H1, PA2G4, PABPC1, PAEP, PAFAH1B1, PAFAH1B2, PAH, PANK2, PARK7, PARL, PARP1, PAX6, PAX9, PBX1, PBX2, PCBP1, PCDH11Y, PCNA, PCP4L1, PCSK9,
PDCD10, PDCD6IP, PDE11A, PDGFB, PDGFRA, PDPK1, PDPN, PDX1, PDYN, PERP, PEX5, PEX7, PF4, PHEX, PHF5A, PHLDA2, PHOX2A, PI4KA, PIK3CA, PIK3CB, PIK3CG, PIK3R2, PIM1, PINK1, PITX1,
PITX2, PKD1, PKD2, PKD2L1, PKLR, PLA2G3, PLA2R1, PLAG1, PLAGL1, PLAUR, PLCD1, PLCE1, PLD6, PLG, PLK1, PLN, PLP1, PML, PMP22, PMS2, PNLIP, PNP, PNPO, POFUT3, POLB,
POLD1, POLE, POLG, POLH, POLR1G, POLRMT, POMC, POMGNT1, PON1, POP1, POPDC1, PORCN, POSTN, POT1, POU2F1, POU2F3, POU4F3, POU5F1, PPARA, PPARD, PPARG, PPARGC1A, PPEF1, PPIA, PPL,
PPM1D, PPM1K, PPP1R1B, PPP1R2C, PPP1R3F, PPP2CA, PPP2R2A, PPP3CB, PPP5C, PRC1, PRCP, PRDM9, PREX2, PRF1, PRG3, PRKACA, PRKAG2, PRKAR1A, PRKCB, PRKCE, PRKCZ, PRKN, PRL, PRNP, PROC,
PROCR, PRODH, PROK1, PROKR1, PROKR2, PROP1, PROS1, PRPF31, PRPH2, PRRT2, PRRX1, PRX, PSAT1, PSD4, PSEN1, PSEN2, PSENEN, PSMB9, PSRC1, PTBP1, PTCHD3, PTCRA, PTEN, PTGDR, PTGDR2,
PTGFR, PTGIS, PTGS1, PTGS2, PTH, PTHLH, PTK2, PTK2B, PTK6, PTPN18, PTPN3, PTPN6, PTPRC, PTPRD, PTPRN2, PURA, PURB, PUS1, PYY, QDPR, RAB27B, RACK1, RAD50, RAD51, RAE1,
RAG1, RAG2, RALGAPA2, RAP1A, RAPSN, RARA, RASSF1, RAX, RB1, RBAK, RBBP8, RBFOX1, RBL1, RBM10, RBM5, RBPJ, RBPMS2, RD3, RDH12, RDH5, RDX, RELA, REN, REST, RET,
RETN, RGN, RHAG, RHBDF1, RHO, RIGI, RMRP, RNASE2, RNASE3, RNASE8, RNASEK, RND1, RND3, RNF2, RNF212, RNF4, RNR2, ROR2, RPA1, RPGR, RPL7, RPP40, RPS2, RRAS, RRM1,
RSAD2, RTKN, RUNX1, RXFP1, RYR1, RYR2, S100A2, S100A4, S100A6, S100A8, SAA1, SALL2, SARM1, SARS1, SATB1, SATB2, SCARB2, SCD, SCGN, SCLY, SCN1A, SCN5A, SCN9A, SCNN1A, SCNN1B,
SCNN1G, SCRIB, SCT, SDC1, SDC2, SDC3, SDC4, SDHB, SDHD, SEBOX, SEC22A, SECISBP2, SELENON, SELENOO, SEPTIN11, SEPTIN4, SEPTIN6, SEPTIN9, SERBP1, SERPINA1, SERPINA12, SERPINA7, SERPINB3, SERPINB5, SERPINC1,
SERPINE1, SERPING1, SEZ6L2, SF1, SF3B6, SFPQ, SFTPA1, SFTPA2, SFTPC, SGCD, SGCE, SGK1, SH3KBP1, SHBG, SHH, SIGLEC14, SIGLEC5, SINHCAF, SIRPA, SIRPG, SIRT1, SIRT7, SLA2, SLC13A2, SLC14A1,
SLC19A1, SLC19A3, SLC1A2, SLC1A4, SLC1A5, SLC22A1, SLC22A4, SLC22A5, SLC25A13, SLC25A40, SLC26A1, SLC26A2, SLC26A4, SLC26A5, SLC26A6, SLC2A1, SLC2A10, SLC2A3, SLC2A7, SLC30A10, SLC30A8, SLC31A1, SLC3A1, SLC45A2, SLC4A10,
SLC4A4, SLC5A5, SLC5A8, SLC6A1, SLC6A2, SLC6A3, SLC6A4, SLC6A6, SLC6A8, SLC7A5, SLC7A9, SLC9A1, SLCO1B1, SLCO1B3, SLITRK1, SLURP1, SMAD2, SMAD3, SMARCA1, SMG6, SMIM1, SMN1, SMN2, SMUG1, SNAI1,
SNAP25, SNCA, SNCAIP, SNCB, SNCG, SNIP1, SNRPA, SOCS1, SOCS4, SOCS5, SOD1, SOD2, SOD3, SORBS2, SORL1, SORT1, SOX17, SOX2, SOX3, SOX9, SP1, SP2, SP3, SPA17, SPARC,
SPAST, SPATA2, SPDEF, SPG11, SPHK1, SPIN1, SPINK1, SPINK5, SPP1, SPP2, SQSTM1, SRD5A2, SREBF1, SRF, SRI, SRPX, SRPX2, SRSF1, SRXN1, SRY, SST, ST14, ST2, ST6GALNAC5, ST8SIA2,
STAB2, STARD3, STAT1, STAT3, STAU1, STBMS1, STIM1, STING1, STK11, STOM, STT3B, STXBP2, SULT2B1, SUMO1, SYVN1, TAB1, TAC3, TACR1, TAF1A, TAF2, TAF7L, TAGLN2, TAP2, TARDBP, TAS1R1,
TAS1R3, TAX1BP3, TBP, TBX1, TBX18, TBX2, TBX20, TBX22, TBX3, TBX4, TCF21, TCF3, TCF4, TCF7L2, TCIRG1, TCN2, TERC, TERF1, TERF2, TERT, TFAM, TFAP2A, TGFB1, TGFB2, TGFB3,
TGFBI, TGFBR1, TGIF1, TGM1, TGM3, TH, THADA, THAP1, THBS1, THPO, THRB, TIAL1, TIMP2, TIMP3, TJP1, TK1, TK2, TKT, TKTL1, TLE1, TLR1, TLR10, TLR3, TLR4, TLR5,
TLR9, TLX1, TMCO1, TMPRSS15, TMPRSS2, TNF, TNFRSF11B, TNFRSF13C, TNFRSF18, TNFRSF1A, TNFSF11, TNMD, TNNT2, TOM1L1, TOP2A, TOR1A, TP53, TP53BP1, TP63, TPD52, TPH1, TPK1, TPMT, TPO, TPST1,
TPST2, TRA2A, TRA2B, TRADD, TRAF2, TRAF3, TRAF6, TRB, TRD, TRG, TRIB3, TRIM24, TRIM28, TRIM33, TRIM41, TRIP13, TRNT1, TRPC4, TRPC5, TRPM1, TSC2, TSG101, TSPAN12, TSSK3, TTN,
TTR, TUBGCP6, TUSC2, TWIST1, TYMS, TYRP1, U2AF2, UBTD2, UCN2, UGT1A1, UGT1A6, UGT1A9, UGT3A1, UIMC1, UMOD, UNC13D, UNC45A, UNG, UPF3B, UROD, UROS, USF1, USF2, USP9Y, UST,
UTP4, VASP, VCP, VDAC2, VDR, VEGFA, VHL, VIM, VIPR1, VKORC1, VPS35, VSX1, VTN, VWF, WARS2, WDR36, WDR76, WIPF1, WNT10B, WNT4, WNT5A, WNT7A, WNT9B, WRAP53, WRN,
WT1, XBP1, XCL1, XDH, XIAP, XK, XPA, XPC, XPO1, XPO5, XRCC1, XRCC4, XRCC6, XYLT1, XYLT2, YARS1, YBX1, YES1, YLPM1, YWHAQ, YY1, ZBTB16, ZBTB33, ZBTB47, ZBTB7A,
ZBTB7B, ZFAND2A, ZFP36, ZFP36L2, ZFP57, ZFPM2, ZG16B, ZIC2, ZMPSTE24, ZNF333, ZNF652, ZP1, ZP2, ZP3

Set: sequence
